HLX (Homo sapiens): relations recorded in curated interaction databases

HLX interacts with ACTA1 (BioGRID) [PMID 33961781]; ARK2N (IntAct/BioGRID) [PMID 28514442, 33961781]; ATXN1L (IntAct/BioGRID) [PMID 32296183]; C14orf119 (IntAct/BioGRID) [PMID 32296183]; CALCOCO2 (BioGRID) [PMID 21516116]; CEP120 (IntAct/BioGRID) [PMID 28514442, 33961781]; CSNK2A1 (IntAct/BioGRID) [PMID 28514442, 33961781]; CSNK2A2 (IntAct/BioGRID) [PMID 28514442, 33961781]; CYSRT1 (IntAct/BioGRID) [PMID 32296183]; DTX2 (IntAct/BioGRID) [PMID 32296183]; EED (IntAct) [PMID 23455154]; EZH2 (IntAct) [PMID 23455154]; FOXH1 (IntAct/BioGRID) [PMID 32296183]; HDAC1 (IntAct) [PMID 23455154]; HDAC2 (BioGRID) [PMID 30737378]; KBTBD7 (IntAct/BioGRID) [PMID 28514442, 33961781]; KPRP (BioGRID) [PMID 33961781]; LMO7 (BioGRID) [PMID 33961781]; LONRF1 (IntAct/BioGRID) [PMID 32296183]; MIEN1 (IntAct/BioGRID) [PMID 32296183]; MOV10 (BioGRID) [PMID 22658674]; PEX5 (BioGRID) [PMID 33961781]; PRR20A (BioGRID) [PMID 32296183]; PRR20B (BioGRID) [PMID 32296183]; PRR20C (BioGRID) [PMID 32296183].
HLX interacts with PRR20D (IntAct/BioGRID) [PMID 32296183]; PRR20E (BioGRID) [PMID 32296183]; RIGI (BioGRID) [PMID 32513696]; SCAF4 (IntAct/BioGRID) [PMID 28514442, 33961781]; SEPHS1 (IntAct/BioGRID) [PMID 28514442, 33961781]; SLC25A31 (BioGRID) [PMID 33961781]; SUZ12 (IntAct) [PMID 23455154]; TLE1 (IntAct/BioGRID) [PMID 28514442, 33961781]; TLE2 (IntAct/BioGRID) [PMID 28514442, 33961781]; TLE3 (IntAct/BioGRID) [PMID 28514442, 33961781]; TLE4 (IntAct/BioGRID) [PMID 28514442, 33961781]; TLE5 (IntAct/BioGRID) [PMID 28514442, 33961781]; TMOD1 (BioGRID) [PMID 33961781]; ZYG11B (IntAct/BioGRID) [PMID 28514442].